# negative regulation of dendritic cell antigen processing and presentation

Organism: Mus musculus
Source: Gene Ontology annotations
Aspect: biological process
Evidence codes: IMP mutant phenotype; ISO sequence orthology

Any process that stops, prevents, or reduces the frequency, rate, or extent of dendritic cell antigen processing and presentation.

Genes annotated directly (3):
- Cd68 (CD68 antigen): involved in, IMP (occurs in dendritic cell) PMID:21572087
- Fgl2 (fibrinogen-like protein 2): acts upstream of or within, IMP PMID:29341118
- Thbs1 (thrombospondin 1): involved in, ISO

Identifier: GO:0002605
Synonyms: down regulation of dendritic cell antigen processing and presentation; down-regulation of dendritic cell antigen processing and presentation; downregulation of dendritic cell antigen processing and presentation
Parent terms: is a negative regulation of antigen processing and presentation; is a regulation of dendritic cell antigen processing and presentation
Regulates: negatively regulates dendritic cell antigen processing and presentation
